Disease: Hennekam syndrome
Species: Homo sapiens
Database: Orphanet rare diseases and associated genes
Description: A rare syndromic lymphedema characterized by the association of primary lymphedema, intestinal lymphangiectasia, intellectual deficit and unusual facial characteristics.
Identifier: ORPHA:2136
Parent terms: is a Multiple congenital anomalies/dysmorphic syndrome-intellectual disability; is a Primary lymphedema with systemic or visceral involvement; is a Genetic multiple congenital anomalies/dysmorphic syndrome-intellectual disability; is a Syndrome with combined immunodeficiency

Associated genes (3):
- ADAMTS3 (ADAM metallopeptidase with thrombospondin type 1 motif 3): disease-causing germline mutation(s) (loss of function), PMID:28985353
- CCBE1 (collagen and calcium binding EGF domains 1): disease-causing germline mutation(s), PMID:19935664
- FAT4 (FAT atypical cadherin 4): disease-causing germline mutation(s), PMID:24913602
